Organism: Homo sapiens
Source: miEAA, miRPathDB Reactome mature

microRNAs (21):
- hsa-miR-653-5p
- hsa-miR-451a
- hsa-miR-145-5p
- hsa-miR-429
- hsa-miR-30c-5p
- hsa-miR-3678-3p
- hsa-miR-675-5p
- hsa-miR-34a-3p
- hsa-miR-130a-3p
- hsa-miR-1203
- hsa-miR-615-3p
- hsa-miR-92a-3p
- hsa-miR-449a
- hsa-miR-2681-5p
- hsa-miR-100-5p
- hsa-miR-6716-5p
- hsa-miR-140-5p
- hsa-miR-92a-1-5p
- hsa-miR-410-3p
- hsa-miR-30a-3p
- hsa-miR-200c-3p

microRNA set: Constitutive Signaling by NOTCH1 PEST Domain Mutants
